MP:0004738 abnormal auditory brainstem response
Mus musculus, Enrichr library MGI Mammalian Phenotype 2017

Set type: genes associated with a phenotype

Genes (25):
Agtpbp1 Ap3d1 Atp2b2 Bsn Ca8 Calca Cdh23 Csf1 Cyp19a1 Dusp6 Eps8l2 Esr2 Eya4 Fscn2 Grid1 KCNE1B Lrig1 Mcph1 Nipbl Pitpnm1 Scarb2 Slc17a8 Slc4a11 Spns2 Sptbn4
